R8AL
Caenorhabditis elegans, WormBase anatomy annotations

Post-embryonic cell of pedigree TL.appaaaaa, male sensory rays, neuron, striated rootlet.

Identifier: WBbt:0003994
Synonyms: TL.appaaaaa
Parent terms: is a post-embryonic cell; is a R8A; part of ray 8 left

Genes expressed here (34):
- lov-1 (Location of vulva defective 1): WBPaper00003680
- unc-18 (Acetylcholine regulator unc-18): uncertain, WBPaper00028400
- ceh-13 (Homeobox protein ceh-13): WBPaper00005911
- mab-3 (Protein male abnormal 3): WBPaper00004324
- arl-13 (ADP-ribosylation factor-like protein 13B): WBPaper00024444
- bas-1 (Aromatic-L-amino-acid decarboxylase): uncertain, WBPaper00024422
- pkd-2 (Polycystin-2): WBPaper00003680; WBPaper00004854; WBPaper00031505
- dop-4 (Dopamine receptor 4): WBPaper00026646
- che-13 (Intraflagellar transport protein che-13): WBPaper00005786
- ida-1 (Receptor-type tyrosine-protein phosphatase-like ida-1): WBPaper00004433
- ten-1 (EGF-like domain-containing protein;Teneurin-1;Tox-GHH domain-containing protein): WBPaper00025239
- ldb-1 (LIM domain-binding protein 1;LIM interaction domain-containing protein): WBPaper00004360
- eff-1 (Protein kinase domain-containing protein): uncertain, WBPaper00005122
- mab-21 (Protein male abnormal 21): WBPaper00004801
- sop-3 (Mediator complex subunit 1;Mediator of RNA polymerase II transcription subunit 1.1): WBPaper00004616
- rcan-1 (Calcipressin-like protein): uncertain, WBPaper00005829
- osm-5 (Intraflagellar transport protein 88 homolog): WBPaper00004603
- arl-6 (ADP-ribosylation factor-like protein 6): WBPaper00024444
- smp-2 (Sema domain-containing protein): uncertain, WBPaper00005258
- che-2 (WD_REPEATS_REGION domain-containing protein): WBPaper00003761
- mab-20 (Semaphorin-2A): WBPaper00003939
- gly-2 (Alpha-1,6-mannosylglycoprotein 6-beta-N-acetylglucosaminyltransferase): uncertain, WBPaper00005377
- mab-23 (DM domain-containing protein mab-23): WBPaper00005463
- egl-2 (Potassium voltage-gated channel protein eag): uncertain, WBPaper00003771
- nhr-22 (Nuclear hormone receptor family member nhr-22): uncertain, WBPaper00006194
- unc-130 (Forkhead box protein unc-130): WBPaper00004380
- srd-1 (Serpentine receptor class delta-1): uncertain, WBPaper00002314
- mec-6 (Mechanosensory abnormality protein 6): WBPaper00005591
- ins-2 (putative insulin-like peptide beta-type 2): WBPaper00004623
- chn-1 (E3 ubiquitin-protein ligase CHIP): uncertain, WBPaper00006537
- eat-20 (Abnormal pharyngeal pumping eat-20): WBPaper00003907
- dmd-3 (Doublesex- and mab-3-related transcription factor dmd-3): WBPaper00031953
- bbs-5 (BBSome complex member bbs-5): WBPaper00013451
- hsp-43 (SHSP domain-containing protein): uncertain, WBPaper00004387

Genes expressed here: WBPaper00024175 (4):
- bbs-1 (BBSome complex member BBS1)
- bbs-2 (BBSome complex member bbs-2)
- bbs-8 (Tetratricopeptide repeat protein 8)
- osm-12 (BBSome complex member bbs-7)

Genes expressed here: uncertain, WBPaper00013489 (13):
AH6.3 aptf-4 ceh-48 ces-2 cwp-1 cwp-2 cwp-3 cwp-4 egl-46 hlh-10 srw-140 tbb-4 twk-9
